Organism: Drosophila melanogaster
Source: Alliance of Genome Resources disease annotations
Evidence codes: IEA electronic annotation

Associated genes (1):
- garz (gartenzwerg): implicated via orthology, IEA based on GBF1 (Hsa)

Disease: Charcot-Marie-Tooth disease dominant intermediate A
A Charcot-Marie-Tooth disease intermediate type that has material basis in variation in the region 10q24.1-q25.1.
Identifier: DOID:0110202
Synonyms: autosomal dominant intermediate Charcot-Marie-Tooth disease type A; axonal Charcot-Marie-Tooth disease, type 2GG; Charcot-Marie-Tooth neuropathy, dominant intermediate A; Charcot-Marie-Tooth neuropathy, type 2GG; CMT2GG; CMTDIA
Parent terms: is a Charcot-Marie-Tooth disease intermediate type; is a autosomal dominant disease
